Organism: Drosophila melanogaster
Source: FlyEnrichr library GO Molecular Function 2018
Set type: genes annotated to a Gene Ontology molecular function

Genes (24):
CG1208 CG1213 CG14605 CG14606 CG15406 CG15408 CG2930 CG31100 CG3285 CG33281 CG33282 CG4607 CG6484 CG8249 CG8837 CG9444 CG9706 Glut3 nebu pippin sut4 Tret1-1 Tret1-2 yin

Gene list: solute:proton symporter activity (GO:0015295)
